Organism: Rattus norvegicus
Source: Gene Ontology annotations
Aspect: biological process
Evidence codes: IBA biological aspect of ancestor; IEA electronic annotation; ISO sequence orthology

Genes annotated directly (6):
- Cyld (CYLD lysine 63 deubiquitinase): involved in, IBA; ISO
- Dapk2 (death-associated protein kinase 2): involved in, ISO
- Ptpmt1 (protein tyrosine phosphatase, mitochondrial 1): involved in, ISO
- Pycard (PYD and CARD domain containing): involved in, IEA; ISO
- Styxl1 (serine/threonine/tyrosine interacting-like 1): involved in, ISO
- Tp53 (tumor protein p53): involved in, IEA

Further genes annotated to more specific terms (211):
AABR07001519.1, Ackr3, Adcy10, Akt1, Ankrd2, App, Arhgef2, Armc10, Atad5, Atf4, Bad, Bag5, Bax, Bbc3, Bcap31, Bcl2, Bcl2l1, Bcl2l10, Bcl2l11, Bcl2l12, Bclaf1, Bdkrb2, Becn1, Bid, Bok,
Bub1, Ca3, Cav1, Ccar2, Cd44, Cd74, Cdkn2d, Cep63, Clu, Cpe, Creb3, Creb3l1, Ctnnb1, Cxcl12, Cyct, Ddias, Ddit3, Ddx3x, Dnaja1, Ei24, Eif2ak3, Eif5a, Ell3, Eno1, Epo,
Erp29, Fbh1, Fbxo7, Fbxw7, Fcgr2b, Fgf2, Fignl1, Fis1, Flcn, Fyn, Fzd1, G2e3, Gata4, Gpx1, Grina, Gsdme, Hdac1, Hdac2, Hells, Herpud1, Hif1a, Hnrnpk, Hspa1a, Hspa1b, Hspb1,
Hsph1, Hyou1, Ikbkg, Il10, Il19, Il20ra, Ivns1abp, Kdm1a, Kdm6a, Knl1, Lck, Lrrk2, Map2k1, Mapk7, Mapk8ip1, Marchf7, Mcl1, Mdm2, Mdm4, Mif, Mir106a, Mir132, Mir133a1, Mir16-2, Mir17,
Mir186, Mir21, Mir27b, Mir29b-3, Mir29b1, Mir29b2, Mmp2, Mmp9, Msx1, Mtch2, Muc1, Myc, Nacc2, Nck1, Nck2, Nfe2l2, Ngf, Nherf1, Nkx3-1, Nme5, Noc2l, Nol3, Nono, Nox1, Nupr1,
Opa1, P4hb, Park7, Parl, Parp1, Pawr, Pdcd5, Pdx1, Pias4, Pik3cb, Pink1, Plaur, Plscr1, Pmaip1, Ppef1, Ppia, Ppial4d, Ppif, Prkn, Prkra, Prnp, Prodh1, Ptger2, Ptgs2, Ptpn1,
Ptpn2, Pttg1ip, Pycr1, Rack1, Rad9a, Ralbp1, Ripk3, Rnf183, Rpl26, Rps3, Rps3l1, Rps7, Rrm2b, Rrn3, S100a8, S100a9, Selenos, Septin4, Serinc3, Sfpq, Sfrp2, Sh3glb1, Siah1, Sirt1, Skil,
Snai1, Snai2, Sod1, Sod2, Spop, Src, Stat3, Steap3, Syvn1, Taf6, Tifab, Tmbim6, Tmem161a, Tp53bp1, Tp73, Tpt1, Tpt1l2, Tpt1l3, Trap1, Trem2, Triap1, Trim32, Txndc12, Ubb, Ubqln1,
Uri1, Usp15, Usp47, Vdac2, Vnn1, Wfs1, Wnt1, Xbp1, Ybx3, Zfas1, Zfp385a

GO term: regulation of intrinsic apoptotic signaling pathway
Any process that modulates the frequency, rate or extent of intrinsic apoptotic signaling pathway.
Identifier: GO:2001242
Synonyms: regulation of intrinsic apoptotic pathway; regulation of intrinsic apoptotic signalling pathway; regulation of mitochondrial-mediated apoptotic pathway
Parent terms: is a regulation of intracellular signal transduction; is a regulation of apoptotic signaling pathway
Regulates: regulates intrinsic apoptotic signaling pathway
Child terms with annotated genes: regulation of oxidative stress-induced intrinsic apoptotic signaling pathway (52); regulation of intrinsic apoptotic signaling pathway in response to osmotic stress (9); regulation of intrinsic apoptotic signaling pathway in response to DNA damage (43); regulation of endoplasmic reticulum stress-induced intrinsic apoptotic signaling pathway (35); regulation of intrinsic apoptotic signaling pathway by p53 class mediator (41); regulation of hypoxia-induced intrinsic apoptotic signaling pathway (9); regulation of nitrosative stress-induced intrinsic apoptotic signaling pathway (2); negative regulation of intrinsic apoptotic signaling pathway (127); positive regulation of intrinsic apoptotic signaling pathway (77)
